Organism: Homo sapiens
Source: Enrichr library Tabula Sapiens
Set type: marker genes of a cell type
Resource: https://tabula-sapiens-portal.ds.czbiohub.org/

Genes (101):
RPS27, RPS28, RPL36, RPL35A, RPS7, TPT1, RPL35, RPL26, RPL21, RPL28, FAU, RPS27A, MT-CO1, CXCR4, RPL41, RPS8, KLRD1, RPS21, RPL37, UBA52, RPL18A, MT-ND2, NKG7, MT-ND3, SARAF,
RPL19, HLA-C, GAPDH, TMSB10, RPS15A, BTG1, RPL10A, RPS14, RPS9, RPS6, RPL39, RPS24, RPS15, CCL5, RPS2, RPL34, RPS29, HLA-E, RPL8, ZFP36L2, RPS26, SYTL3, RPL23A, RPL18, RPL3,
RPS19, TXNIP, IFITM2, H3-3B, RPL29, RPS23, RPSA, NACA, RPL7A, RPL13A, RPL32, GNLY, RPS18, PNRC1, IL7R, FYN, RPS4X, SRGN, PTMA, RPL12, RPS3A, RPS16, RPL14, MT-ND5, RPL9,
HLA-B, MT-CO2, FTH1, RPS13, TMSB4X, PTPRC, EEF1D, MT-CO3, B2M, RPL37A, MT-CYB, RPL15, HLA-A, RPS10, RPL30, RPL11, MT-ATP6, RPS5, EEF1A1, RPS3, EIF1, RPLP1, MT-ND4, FTL, RPLP2,
CD7

Gene set: Mammary-nk Cell
